Organism: Caenorhabditis elegans
Source: TF2DNA, genes with a predicted binding site upstream (part 2 of 6)

Predicted targets, continued:
hsd-1, F10E7.1, enu-3.4, riok-1, gpa-12, fbxb-21, sel-7, acl-14, R102.8, H14E04.2, mex-3, irld-26, C24H12.4, str-56, Y39G10AR.16, mxl-3, K10C9.7, ncbp-1, F08F8.7, glel-1, F57H12.5, ucr-1, F41C6.6, ins-15, F58G1.8,
zmp-5, clec-36, F36D1.13, T23F1.3, T19C4.5, puf-12, rrp-8, srd-56, C32F10.8, F08A8.8, C01B7.3, C28H8.7, sri-60, ceh-21, hsp-70, rae-1, best-22, nhr-15, ruvb-1, fbxb-32, Y67D8C.9, scp-1, gly-13, btb-10, K02G10.15,
elo-2, ceh-74, Y75B12B.1, H18N23.2, F13E6.2, F40G12.2, fbxa-61, bcc-1, lin-9, vps-4, cpt-6, math-44, rbm-26, spi-4, sri-65, C04F12.16, vglu-3, nspe-2, Y71A12B.25, dod-19, clec-182, srz-99, T25B2.2, eif-2Bdelta, mek-2,
chil-23, C25H3.14, Y22D7AR.12, heri-1, col-148, Y9C9A.17, twk-37, ttr-16, C01B9.1, hprt-1, D1005.4, Y73B6BL.14, srx-31, prp-4, Y61B8A.6, C27A12.4, cogc-4, ddx-10, C08G5.7, ugt-67, F25B5.6, M05D6.2, F13D2.1, oac-52, irld-9,
srf-2, AC3.12, C16C8.4, K10H10.10, rfgp-1, cyp-33C12, F14B6.3, pqn-41, H06H21.36, ero-1, Y43F8B.17, efn-4, F56B3.3, rom-2, col-144, C08E8.3, F48C1.3, T21C9.6, suf-1, edc-4, nhr-111, K02A2.5, C44H9.7, F55H12.4, srw-115,
spp-10, nhr-265, C54E4.4, F58D5.9, Y22D7AL.4, vha-5, Y39A3B.3, nhr-274, abhd-3.1, bus-5, cdf-1, srz-47, kbrl-1, smg-7, F36A2.3, T06A10.2, C38C10.3, srv-21, srh-45, Y75D11A.2, F27C1.13, R05G6.1, efn-3, F20D6.1, EGAP1.1,
F41E7.2, pid-5, T05A7.11, Y26D4A.13, R148.3, D1005.5, VM106R.1, Y119C1B.10, prp-40, cyp-33C1, Y71A12B.23, clec-76, T22C8.6, try-14, paa-1, atg-7, C23F12.4, H05L14.1, tag-131, zfp-1, Y54G11A.17, B0280.2, B0563.1, C35C5.8, T05B4.4,
txt-7, T07E3.4, scl-20, vit-5, Y43E12A.3, clc-8, R13H4.2, clec-214, K01A6.7, F30F8.1, F29A7.5, ZK1240.5, srr-7, srj-33, cpd-1, lec-11, clec-258, atrn-1, T07D3.3, Y10G11A.1, prp-6, clec-39, ksr-1, C34F6.9, mlc-3,
K11H12.6, B0563.10, T04C9.1, B0416.2, Y113G7A.14, prel-3, C34B4.4, T12A7.7, Y54E2A.9, Y50D7A.12, fipr-3, sur-6, usip-1, fbxa-7, Y75B7B.2, T07G12.2, F22E5.11, gst-35, pik-1, W02B12.13, tba-1, F17B5.10, C56C10.7, str-30, F37C4.4,
fbxa-170, F59A1.6, F16B12.1, lmd-5, hach-1, T23G7.3, srh-83, apc-2, rpl-37.1, sups-1, leo-1, F36H9.1, tag-340, Y7A5A.20, col-2, dhs-26, srg-46, capg-1, C46F4.3, sgt-1, rnh-1.0, C16D9.3, srd-67, clec-244, F53F4.18,
gtnt-29, T07G12.8, Y110A2AL.5, Y41C4A.7, bath-46, T07F10.3, R10A10.1, ntl-11, Y106G6E.1, C35B8.3, mtp-18, egc-1, chp-1, ztf-18, vps-13D, col-187, nhr-143, kin-15, F28F5.4, inx-3, srz-38, srw-58, sdz-27, F57F4.2, math-18,
srbc-70, his-74, mrps-17, irld-8, K02E2.11, mrps-18C, gfi-1, fbxc-29, ZK1098.3, dpr-1, pri-2, D2021.4, C10C6.7, fbxb-20, sri-6, W08E3.4, K08F4.5, K04F1.1, Y6E2A.1, Y25C1A.6, F10E9.7, lin-45, R05G6.12, fbxa-223, AH10.2,
gly-4, lgc-11, clec-95, kcnl-3, Y57G11C.41, B0304.2, W09B6.4, H03G16.6, fbxb-84, T28A8.2, atz-1, ctsa-2, H25K10.2, col-179, T05B4.9, F32B5.7, nog-1, F47B7.3, Y71H2B.2, T21E12.5, F41D9.2, dbd-4, F56D5.9, ptr-2, mus-101,
Y75B8A.31, nhr-232, ssq-1, kin-19, acbp-6, ugt-45, irld-6, str-173, col-156, C05C10.3, R01H2.1, pqn-82, Y67D8C.6, D2005.7, T28D9.1, E01A2.8, eor-2, C38D9.13, scl-25, C54D1.7, zipt-11, F29D10.3, mre-11, arrd-16, srx-117,
F44E7.12, dbd-11, zwl-1, mfb-1, Y64G10A.7, M01E5.1, tbc-19, C42C1.9, srd-63, acl-5, nhr-157, W09C3.4, F31D4.5, F56F11.4, W04B5.6, F38G1.3, str-172, F21C10.10, wbp-11, cec-6, cogc-8, Y106G6E.4, B0546.4, ceh-14, emb-27,
C01G5.5, C04E12.4, osm-9, ZC196.5, irld-58, srh-291, gpi-1, cup-5, slo-1, cyn-6, wbp-2, B0252.5, dhs-6, oac-21, srt-37, F53C3.3, dpf-6, F59A7.12, exo-3, par-5, men-1, K08C7.4, vps-2, srw-75, F56B3.11,
H06A10.1, nspb-12, Y54G2A.73, F46F5.5, nhr-247, unc-62, fip-6, pif-1, str-7, npp-8, zip-9, asp-17, hrg-11.3, clc-2, C10G11.8, C50F4.12, F01D5.6, met-2, zen-4, C28H8.5, cht-5, grl-8, akap-17A, mrps-9, strd-1,
Y54G2A.72, Y37E3.19, nlp-45, Y66C5A.2, F55C7.2, nssp-80, nadk-2, bath-45, C06C3.10, F56A11.6, fubl-4, ubq-1, nfx-1, Y69A2AR.28, F11C1.9, Y40H7A.2, ima-3, Y39C12A.9, T07E3.3, algn-8, srw-44, melo-2, F54C9.7, R151.1, Y116A8A.2,
par-3, M01G12.14, nlp-5, Y53F4B.11, str-31, ttr-28, F55D1.1, chil-26, ZK813.7, F02E9.1, F58D5.7, trip-4, F33G12.6, wrn-1, F55F8.3, lgc-44, srx-120, F35C8.5, F42C5.6, F01G10.6, ctf-4, grp-1, msp-65, ZK1067.3, F49B2.6,
cyp-35A5, Y38H8A.4, gly-18, AC7.3, Y9C9A.16, F08G12.3, Y105C5B.1, Y11D7A.5, K10D3.6, dmd-8, dnj-29, gst-26, srsx-18, C14H10.2, ins-27, cox-10, H25P06.5, B0286.1, tbx-35, penr-1, B0495.5, K08D10.14, Y37F4.3, T02G6.6, clc-23,
fmil-1, C03B1.9, F16H6.6, T20H9.6, pgp-2, W01D2.3, B0261.6, idh-1, lsm-1, Y6G8.5, F57B1.1, clec-225, K03D7.9, sgcb-1, C01G6.9, F07A11.5, K07A1.20, ins-2, rpl-6, idhb-1, F02H6.7, 21ur-12508, T09A5.15, Y25C1A.8, T22C1.8,
T05C12.15, C29H12.6, F30H5.3, T20D4.17, T16A9.3, vap-1, M03E7.3, ccep-135, tag-89, srb-17, T20D4.15, atg-2, T12A2.5, cdk-11.1, R107.2, C01B7.5, Y43F8B.2, C46G7.1, F19D8.2, haf-9, B0416.10, fasn-1, T06C12.12, sra-2, rsks-1,
odr-10, avr-15, R07A4.4, col-63, K12B6.6, F28B4.4, F42G2.7, srlf-11, nduf-11, srv-29, svct-1, K12H4.6, W03G1.8, T05F1.4, dif-1, srz-97, C55C3.4, fbxb-83, Y43F8C.13, taf-12, Y69A2AR.1, algn-5, ech-8, sftb-2, sru-30,
ears-1, unc-2, C18H7.5, K03B8.6, Y59E9AR.9, clec-249, fbxa-78, nhx-8, nhr-205, npp-14, T19C3.3, ugt-59, H14N18.2, ztf-11, F38B7.10, idpc-4, fbxa-23, cks-1, srx-135, gcl-1, irld-5, nssp-76, Y55F3C.13, ima-2, C05D12.7,
fbxc-9, clec-137, srx-80, srsx-5, spsb-1, C09E9.1, glb-12, R05G9.1, fbxb-92, F46B6.4, ZK930.7, set-21, cgt-1, F07G6.10, mjl-1, str-77, fbxa-9, F53A9.7, clec-174, F53E10.1, klp-18, fbxb-100, daf-2, F47F6.4, K03B4.6,
F07B7.8, ctn-1, hpo-38, Y110A2AL.7, C44C1.6, F40G12.4, vps-11, perm-3, nlp-18, W03A5.4, M04C3.5, scpl-1, homt-1, F40F9.10, skr-10, T10C6.7, D1053.4, D1065.3, Y22D7AR.6, hil-2, spe-57, H10E21.4, eif-3.E, cyp-33C11, twk-11,
tmd-2, tdpt-1, dop-6, W03G9.5, C09B7.2, T19D12.3, F56D1.1, srh-288, vps-54, sol-2, T10E9.5, T25G12.2, inx-11, nhr-43, F20D6.6, rgs-5, ugt-51, fbxb-106, nhr-138, ttr-32, F46B6.2, cyn-7, pac-1, scav-1, nhr-255,
F08F8.6, emb-1, T07D4.2, spe-55, pitr-5, Y66D12A.19, C29E4.12, scyl-1, nhr-128, col-120, snpc-3.2, ekl-5, vha-10, srh-42, W01A8.2, gskl-1, egc-3, ubc-17, Y50D4B.4, mrpl-30, clc-30, T22E5.7, bris-1, Y23H5B.7, unc-84,
hlh-3, cbs-1, crn-5, col-133, nas-7, C34E7.3, hbl-1, F49C5.5, igdb-1, T27E7.1, dnsn-1, F53C3.6, gyg-2, M6.11, Y95D11A.1, Y17G7B.22, F21D12.2, Y38E10A.24, Y59A8B.19, fbxb-7, T13F3.4, F41D3.7, dhs-7, F28B1.5, C25A11.10,
C53D6.6, twk-47, nhr-45, fbxb-77, cisd-1, irld-23, F14H12.2, rab-18, Y87G2A.19, smz-2, C03B1.3, sip-1, ooc-3, Y47G6A.31, ppfr-2, ZK1307.2, ckr-2, T24E12.6, letm-1, B0261.5, Y42H9AR.4, dna-2, ZK1193.4, ule-2, srg-23,
srb-6, C36B7.8, spds-1, M04F3.4, arrd-5, T25B2.4, tag-314, nspb-5, ced-7, daf-16, F35H12.5, oxa-1, acr-25, C18D4.4, gcy-5, dhs-27, F21C10.11, ZK402.1, Y92H12BL.4, ZK938.1, pck-2, F26E4.4, ncs-2, nas-31, sknr-1,
C37C3.10, R13D11.4, tag-151, H08J11.2, C15B12.4, toh-1, str-139, C47E8.11, C24A11.1, Y57G11B.2, cand-1, F25B3.2, C15F1.2, Y32G9A.11, tmem-39, T23H2.3, Y40A1A.2, dct-10, C43E11.5, srw-96, srz-9, srsx-40, F17H10.4, Y48D7A.1, cror-2,
dyf-17, dos-3, lin-5, oac-8, lro-1, F07A11.1, F47B8.10, dsl-3, K03B4.1, F28E10.4, ops-1, R05A10.4, gtnt-51, fbxb-56, F41F3.1, pap-3, col-62, F12E12.2, ZK688.7, F10E9.11, T11F9.1, cest-6, Y54G9A.7, srx-54, F47B3.6,
dbl-1, his-67, F56C3.3, W07G4.1, ndx-7, bus-10, car-1, dhhc-11, zip-11, ZC487.1, nlp-14, Y71G12B.28, EGAP9.3, cmtr-1, acy-2, nas-25, ceh-41, C26B2.5, sro-1, tra-1, ZK1127.6, C08E8.6, rsp-3, strl-1, clec-191,
T05F1.15, tftc-5, frl-1, C24A3.9, ttr-57, C10A4.3, fbxa-56, phkb-1, ant-1.2, R13D11.3, srt-20, nhr-243, ncx-6, F29C12.6, ceh-18, lin-28, K06H7.1, fbxa-167, hmg-20, clik-3, rtfo-1, hpr-17, ceh-2, cdka-1, gsp-4,
mir-8199, B0563.5, mzt-1, K09C4.2, str-76, plg-1, lim-7, nse-4, tre-3, H12I13.2, nhr-9, T23G11.4, xbx-4, Y116A8C.463, noa-1, rga-2, fbxa-136, aqp-6, srx-121, hrdl-1, srh-133, C16C8.8, T22C1.12, Y54G2A.45, ari-2,
Y46E12A.5, pycr-1, H43E16.1, eipr-1, C37H5.5, srz-44, F58E6.13, srm-4, vha-17, slc-25A46, nduf-5, T28H11.8, srh-62, rml-5, hsp-16.41, F56F4.3, K07A1.3, him-8, glt-1, cnnm-3, anc-1, F56D3.1, T22F3.8, acdh-7, math-17,
gpd-4, ras-1, sid-1, F43C11.4, cnt-2, eri-5, clc-11, sop-3, cyn-5, C30F12.2, skr-8, sto-5, T16A1.5, C04C3.4, Y106G6D.6, T01B10.5, F46G11.4, VC5.1, Y40C5A.4, gcs-1, ttr-2, ndua-2, srw-103, abcf-2, C42C1.3,
C17C3.13, W07G4.2, F48A9.1, ZK673.11, prg-1, R07E5.6, F52A8.3, epg-3, K03H6.5, uaf-2, F13H10.9, hsp-16.21, trpp-9, W02D7.9, F41E6.12, B0250.18, pcp-4, ceeh-2, C23G10.1, str-232, npr-5, nhx-2, cor-1, glb-15, F22E5.7,
Y51H4A.25, rps-2, Y17G9A.3, pals-22, C04E6.4, icln-1, nhx-5, Y48G9A.9, daf-6, dnj-27, H04M03.12, snt-7, F43C11.10, col-135, C30A5.10, K09C6.7, cdc-42, K07D4.2, F25H9.2, cebp-2, nhr-268, istr-1, mec-4, C17C3.3, R13A5.15,
F15A8.1, F40B5.2, C02F5.2, seip-1, Y97E10AR.2, K03A11.1, itsn-1, cyk-1, irld-50, srj-1, B0281.4, D1069.3, set-15, Y57E12AL.1, pho-10, C03C10.9, marc-6, plk-2, Y113G7B.15, fbxa-152, ZK54.3, Y119C1B.11, srbc-7, B0244.6, F53F4.7,
dcr-1, phf-32, pdcd-2, srd-23, C03A7.12, abu-9, C50H2.4, fbxb-33, C04E12.5, F27B3.7, F18H3.4, epic-3, C14A4.7, smrd-1, nkcc-1, pph-5, tag-65, srbc-16, hum-5, F52H2.5, shc-1, rsbp-1, C24D10.4, clec-41, asic-2,
B0554.2, W10C6.2, lgc-50, K09E2.1, otpl-6, srx-129, cpl-1, Y43F11A.4, metl-17, C55C3.6, C16A11.4, srj-29, clec-62, C56A3.5, W08G11.3, W09G12.10, grl-27, rbm-25, Y60A3A.23, tag-191, T14G12.6, T22C8.1, aqp-8, kmo-1, fbxb-52,
ZK287.7, srt-18, taf-6.2, rps-4, nars-2, F01E11.3, idhg-1, fbxc-24, T22C1.9, Y19D10B.1, abu-2, cnc-1, Y22D7AR.3, T16G1.5, tag-293, tag-296, srx-68, mrps-33, Y108G3AL.2, F55G7.5, F46F5.12, C56C10.9, srh-17, W09C5.12, pfd-4,
Y71A12B.3, osta-2, lfi-1, R11F4.3, col-71, sdz-35, nlp-52, C30H6.8, grl-22, T04A6.3, F21C10.1, hhat-2, snf-7, C07G3.8, ZK899.2, ins-4, W02H5.10, let-653, spp-3, ugt-3, lpd-7, B0454.6, gtnt-52, Y53C10A.15, C55C2.4,
sru-13, nep-13, cogc-5, F09F9.3, C14E2.3, glo-1, tag-322, srz-43, ift-139, gsnl-1, srx-63, C34F6.12, glb-20, dyf-11, K10D6.3, K06A5.2, him-4, Y70C5A.2, nurf-1, dhhc-3, D1044.7, myrf-2, Y39B6A.32, F56C3.4, C53D5.5,
daf-19, Y23B4A.1, acd-2, C24D10.5, Y53F4B.12, gst-23, npr-10, tir-1, Y105E8A.28, F27D4.4, Y72A10A.1, C26B9.1, spdl-1, F21C10.13, col-171, smg-9, mdt-31, Y71G12B.17, K03H1.13, flp-9, pqn-68, T01B7.5, F53F10.1, T16H12.2, flap-1,
ztf-23, ZC155.4, lpd-9, srbc-9, rab-7, Y37H2A.13, sre-3, C37C3.9, cyp-33C8, C49G7.1, srt-36, srx-96, calu-2, rars-2, Y32B12B.1, F26F12.8, F38B6.8, D1022.9, F10A3.16, ssp-33, K06A5.3, ZC434.8, fndc-1, srf-5, srd-35,
dpy-21, Y54E10A.11, cox-5A, Y57E12B.10, C17G10.6, pcp-1, nex-4, csnk-1, scm-1, fipr-8, fbxa-4, M04D5.3, F53H2.3, M151.2, fbxc-18, egl-8, Y110A2AL.9, F30A10.15, Y51H7BR.8, T22A3.6, taf-7.1, nssp-44, T11F9.10, C25F9.6, mls-1,
DY3.8, F08F8.10, vha-20, aph-2, F44E2.7, F26E4.2, T26A8.4, M04C9.3, F28F9.3, srj-53, math-19, taf-10, T10G3.2, aph-1, srv-25, F35E8.2, W06B4.1, slc-36.5, C04E7.3, nep-14, fbxc-54, T20B3.14, bbs-8, drr-2, C53H9.3,
F19B10.3, smp-2, teg-4, irld-62, cnc-5, B0244.9, fbxa-200, Y38C9B.3, pfd-3, immt-2, cyp-33A1, F56A11.4, dhs-3, cnep-1, natb-1, arrd-25, top-3B, ZK666.15, C35D10.5, cey-4, C17H1.2, C09F12.3, asp-19, W02D7.8, pfd-2,
Y105E8B.6, nex-3, Y54F10AM.6, eea-1, B0034.5, M163.11, F44D12.16, F31F6.3, T23B5.3, ZK1321.1, ncr-1, K10B3.1, mans-3, src-1, C08F11.17, srh-184, K02F3.12, C50B8.5, glb-17, rpb-9, K07G6.1, C04F6.7, let-630, bed-1, vps-50,
D1053.3, T01C3.3, pmp-1, madf-2, T02G6.5, irld-57, Y53F4B.16, kin-35, agns-1, F25H2.7, F32A11.1, nhr-188, srv-17, Y116A8C.27, hxk-2, H41C03.2, memb-2, Y41E3.461, srx-101, pinn-4, clec-159, H03E18.2, eel-1, mec-18, twk-42,
C36F7.5, C35D6.4, ZK1290.1, ZK632.11, zipt-15, nssp-25, F42G10.1, F56A4.6, nas-4, lonp-1, acsd-1, klo-1, scpl-4, K05C4.9, F09D12.2, srh-7, K10F12.7, T25E12.14, perm-2, perm-1, exos-7, T28A11.6, gst-7, Y51H7C.7, fmo-2,
str-228, F47H4.2, Y69E1A.1, ZK228.10, arg-1, ZC250.5, hmit-1.1, dbd-3, srsx-12, Y46G5A.8, mcm-2, npl-4.1, ctsa-3.1, T28C6.11, F47D2.11, C03H5.7, Y51H4A.13, slmp-1, C02B8.1, ufbp-1, gtnt-56, F23D12.3, Y75B8A.32, F32D8.14, tag-10,
scly-1, csk-1, wdr-4, F49C12.4, Y47D7A.9, lgc-46, sdz-2, pigo-1, mrpl-39, rpy-1, kal-1, snf-9, irld-10, qdpr-1, prde-1, hlh-31, lem-2, lsm-8, srt-71, F40D4.12, irld-53, M117.3, T26C5.3, clec-126, F28H1.5,
nep-18, T28A11.3, T10H10.2, frg-1, F28H7.3, F48G7.10, sre-52, idpb-1, btb-18, R07E5.7, dot-1.1, F07G6.9, cah-1, crls-1, gtnt-32, mop-25.2, sulp-2, ppm-1.H, pcdr-1, msa-1, F07B7.2, fbxa-22, slc-25A32, C16C10.8, Y56A3A.6,
ZC513.2, F11D5.6, srj-22, Y53G8AL.3, K08D8.3, acdh-3, F36G3.1, Y39H10A.5, rbd-1, 21ur-11429, C03G6.6, F23H12.7, math-42, pstk-1, Y61A9LA.1, Y102E9.5, sym-1, F19B6.1, tra-4, rig-1, F23D12.1, sel-2, ifas-1, nhr-267, sym-4,
mecr-1, imb-2, gap-3, F52D2.7, pigw-1, F13E9.13, mam-5, frpr-14, syp-6, F10B5.2, T07F12.4, F08F3.1, B0393.7, D2005.1, dlhd-1, Y32G9A.10, kqt-3, F44G4.6, C18G1.1, W09B6.5, eif-1, cog-1, lgc-21, H43I07.1, utp-14,
acs-19, toe-2, fbxb-25, F18A1.7, fbxa-36, srt-6, ins-35, clec-230, lgc-20, sphk-1, Y51H4A.23, marg-1, F52F12.8, rpb-5, eyg-1, Y69A2AR.16, srd-27, pdtf-1, nssp-20, srt-62, sul-3, pdxk-1, srz-18, F44F1.4, dsl-6,
ZK1290.13, F09F9.1, F55F3.4, pdzd-8, ZC190.9, C44C10.6, Y48G9A.6, tmem-218, C12D8.20, F59A3.10, wdr-62, aco-1, maph-1.2, ZC196.2, orai-1, acs-11, fbxc-26, T05D4.2, elt-1, lec-9, C55A1.11, T16G12.6, chd-1, tag-343, oac-58,
gipc-2, endu-2, skr-5, unc-22, elo-5, srw-76, btb-4, F56B3.4, C50B8.6, F11C1.1, F19B10.1, Y51H7C.1, W04G3.5, C10G8.4, pigq-1, ZK673.5, ugt-23, Y116F11B.14, F38B2.3, T24E12.3, M106.3, C10G8.3, acs-24, T11G6.5, Y102E9.3,
athp-2, moc-5, mfsd-8.1, F31F4.17, srb-16, K02D10.1, hint-1, sma-9, F58E6.4, ncx-3, F42G4.5, B0478.3, hint-3, T07F10.5, F46H6.5, Y116F11A.1, F42A10.7, F36D4.1, T28F4.3, srab-16, ZK1127.13, tbx-9, K07E3.2, mrp-4, taf-9,
ocr-1, C32F10.4, ula-1, M70.2, srt-52, F57C9.4, cwp-5, F07B10.4, K03A11.5, F42G4.7, ptc-1, Y69A2AR.25, fbxb-78, nhr-116, aagr-1, Y51A2B.4, rcs-1, srx-112, lpd-5, F52E1.3, F52C6.2, glb-8, del-9, K02F6.5, sax-1,
srr-10, F27C1.11, CD4.5, bath-37, ZK688.4, F44A2.5, miro-2, kbp-2, pgp-8, mau-2, ZK1320.5, unc-129, F33D4.6, F42A10.5, D1081.12, tmc-2, Y71F9B.1, osm-3, F08F1.3, T16G12.9, clec-116, C35D10.3, srj-24, C01G12.13, C04C3.9,
Y59E9AL.4, nadk-1, srw-87, ivns-1, fbxa-139, Y70C5B.1, H12I19.8, C02B4.3, F33D11.10, ZC404.16, srlf-2, F47B3.4, capg-2, F11A10.6, ZK858.6, col-127, F53A2.3, nhr-5, pps-1, gcsh-2, nhr-146, C39E9.7, anoh-1, srd-58, thoc-2,
unc-120, Y39B6A.13, fbxa-32, uig-1, bath-15, fbxa-54, D1022.2, cdh-3, fkb-5, gnrr-7, T19H5.6, C09D4.2, suox-1, Y92H12BR.2, B0361.11, sod-3, ifas-3, maa-1, fbxa-37, cchl-1, aat-2, C33D9.10, Y116A8C.1, F59A6.2, C36B1.6,
F52C9.3, pho-7, oga-1, srlf-33, nlp-10, clec-183, eat-2, slc-25A21, zig-8, C07D10.1, clec-34, ZC21.8, PDB1.1, smg-3, wac-1.1, slc-36.2, F33C8.2, T03F1.11, C45B11.8, srh-187, Y55F3BR.6, kin-18, mlck-1, C17F4.2, lipl-8,
ZK809.9, nhr-135, D1054.10, C18G1.8, C33F10.1, dyci-1, ess-2, T27F6.8, F40H6.2, K02E7.1, K03H6.1, srw-113, K06B4.3, C46A5.1, lron-10, T20F7.1, vacl-14, C29F3.7, M162.15, srt-11, Y41C4A.18, acdh-13, egg-2, srd-4, T03E6.8,
mtrf-1L, txdc-12.1, mtm-6, dhcr-7, T11B7.5, amx-1, skr-9, W06D11.5, F16G10.15, arch-1, E02H1.1, idpp-9, pgk-1, mcd-1, srh-282, F36F2.7, H32K16.2, dhs-11, nhr-163, gly-3, irld-51, M01B2.8, F26F12.3, F18C5.5, R04B3.3,
T02C1.2, C46H11.7, F23A7.4, duxl-1, srh-18, sri-46, srg-66, nlr-1, knl-3, vha-8, nhr-204, R13A1.3, F35A5.2, C07E3.9, F33H2.6, pals-13, htp-1, irg-2, top-1, mars-1, tag-273, T26C12.2, ser-6, ncs-6, F58F9.9,
osp-1, clec-42, T23E1.2, lin-39, F21G4.1, col-158, cisd-3.1, F18C5.10, col-96, lin-59, Y105C5B.1413, egrh-2, F28G4.3, F45F2.11, clec-234, flr-4, cwf-19L2, cdh-8, str-66, srbc-10, F29D10.1, F57G9.7, sri-70, F34H10.1, cpt-1,
taf-8, nhr-276, C26B9.6, Y48C3A.20, R02F2.8, mrps-30, gck-2, Y105E8A.27, tsp-4, F56C4.4, btf-1, alh-13, ZK112.5, W09D6.1, R11G1.2, F59A2.5, igcm-1, ZK813.5, C34F6.5, sra-18, ptc-2, F59A6.12, F11C1.4, ZK858.5, ugt-14,
E03H12.4, ZC404.2, Y18D10A.26, Y75B8A.8, Y67D8C.1, srg-45, W06G6.20, C23G10.11, nlp-51, M28.8, Y80D3A.8, tbx-43, K08D8.10, spig-12, F15G9.1, vet-6, C26B2.7, B0001.8, Y57G11C.1143, C16D6.1, aly-2, cblc-1, clc-7, F31D5.6, pod-2,
B0336.7, dbd-15, F27C8.3, rbm-39, T06G6.5, amn-1, Y57A10A.5, Y38F1A.1, grl-21, dnj-1, ZK546.3, aat-7, C55C3.8, nlp-12, F40C5.1, C23H3.2, pars-2, dapk-1, rfc-1, fip-5, Y43F8B.23, ttr-9, nhr-195, ssu-1, F11A10.5,
agef-1, C30G4.4, W09C3.2, B0205.9, C35D6.3, clec-6, ascc-1, scc-2, ZK909.3, mif-3, txt-1, F07A5.4, sre-36, nspd-8, T26E3.8, fbxa-174, clec-172, let-99, nmad-1, ric-4, ins-19, clec-156, Y48G1BM.7, F18E9.8, W01A11.1,
sre-1, gln-5, F22E5.13, R09H10.3, Y32B12C.1, rfk-1, srh-70, cpsf-4, Y43F8B.11, F17C8.3, fbxb-15, C08E8.11, rplp-0, K04C2.5, sre-23, mam-4, col-164, wrb-1, ztf-8, C44C11.6, srt-7, Y49E10.25, F13H6.5, gtnt-28, hot-3,
pqn-39, F32E10.5, lin-11, let-721, knl-2, ZK353.10, lgc-36, R02E12.5, Y52D5A.1, rpl-10L, eif-2gamma, T03F7.6, F23H12.5, str-164, parp-2, C45G9.6, srb-5, eif-2Balpha, T17H7.7, ttr-26, srsx-10, srh-276, srh-270, T23B3.1, C26F1.3,
mys-4, Y54F10BM.6, D1081.11, hrpf-1, dpy-10, Y73B6BL.27, srbc-54, lgc-12, B0034.7, C47E12.10, zfh-2, dmd-6, fncm-1, pdi-2, spsp-1, hlh-4, hyls-1, clec-187, tmem-208, cope-1, mpz-3, F14H3.9, B0432.10, F45G2.9, gst-22,
fbxa-75, srw-41, C45B11.2, F41G4.8, nhr-13, F35F10.6, C25G4.7, slc-46A, chil-27, cyp-34A8, pfd-5, rnf-121, metr-1, mbr-1, F58G6.7, F56F10.2, C45H4.14, T05E12.8, T04A11.2, C54G4.9, ssp-11, zipt-7.2, F18E9.4, mdt-20, eif-3.G,
F35D11.1, srbc-1, ssp-19, zhp-3, W04G3.12, Y41G9A.5, mip-2, rfl-1, F56F4.8, cmd-1, xbx-5, F26D10.13, mltn-12, gmap-2, abhd-5.1, B0507.3, Y51B9A.14, srd-66, sap-49, bbs-5, alh-5, best-23, cdk-11.2, mks-2, srw-12,
F36H12.10, znf-474, cutl-17, mdt-30, srab-11, set-20, B0024.18, nse-1, F10E9.5, prk-2, F38E11.9, Y39A1A.24, str-207, R10H10.4, T18D3.1, srd-55, unc-73, slc-25A42, C32E8.1, flp-24, C06A8.6, sel-12, hex-1, C17F4.11, F47E1.2,
spr-4, C34H4.2, fbxa-10, did-2, clec-103, cls-1, Y105C5A.1270, Y6G8.16, pdi-3, acs-21, ndua-12, trx-3, F16H6.4, B0379.1, cdr-2, srz-48, F13E9.5, F52D10.6, F41E6.8, F41E7.9, ceh-1, hhat-1, R07B1.11, rnh-1.2, him-1,
F45E12.6, F15H10.10, Y26D4A.17, alkb-7, lipl-1, Y57G11C.31, cyp-35B2, ptr-14, K01A2.3, stg-1, F40F4.7, dnj-24, srh-63, W05F2.7, gly-17, sru-27, T02H6.6, T04C12.7, F13E9.9, C06G3.4, AH9.1, C08E8.4, emc-6, fipr-16, F46F11.1,
lips-14, sss-1, T19A6.4, nex-1, marc-5, ltd-1, nhr-258, T07A9.12, chkr-2, gen-1, str-198, math-40, ZC239.6, C49D10.7, ZK228.3, Y67A10A.2, C48E7.6, C25H3.1, srw-91, rad-8, srab-4, fbxc-21, cubn-1, lir-3, dgk-3,
irld-25, T10B5.4, hmp-2, srg-10, R144.13, crmb-1, elk-2, W09C5.1, abf-1, B0524.4, K10B4.3, srh-149, poml-4, ZC412.10, K07B1.8, pbs-4, mcrs-1, ifb-1, sec-6, grl-30, marb-1, srlf-9, Y45G12C.10, C09E7.6, K06H7.8,
ZC262.4, C50F7.9, ran-1, F48E8.2, Y40B10A.5, Y53C12A.8, acdh-9, C11H1.8, K03H1.9, fcho-1, F17C11.13, hst-3.2, msd-1, alh-12, ina-1, C25F9.8, Y37F4.6, srd-19, R160.6, mtx-2, str-256, F32B5.3, cyp-25A5, srg-2, F56C9.6,
F53F8.3, nlp-43, C05G5.3, Y119C1B.3, C55B6.1, C47F8.7, fbxa-111, mec-10, acr-15, cysl-4, F39B2.3, clec-215, C06C6.7, ZC132.3, msp-63, arl-3, gcsh-1, srh-180, F28G4.2, ddl-3, C24A11.5, sru-18, T22F7.1, chil-17, srx-87,
rmd-1, pde-2, Y54E10BL.1, fln-1, osm-6, fog-2, sacy-1, F11D11.6, T09F5.20, F07C3.3, C03H5.6, R01H2.2, F25H5.8, Y20F4.4, Y71H2AM.6, F23H11.2, dhrs-4, rps-8, T25E4.2, gtf-2F1, C33E10.1, srw-9, ins-13, czw-1, hpo-30,
F41C3.7, vet-1, ooc-5, idpp-10, clec-141, kin-21, fbxb-1, bgnt-1.5, Y47H9A.1, Y17G7B.18, tbx-31, F41G3.5, spp-6, T16G1.4, B0310.1, F38C2.1, Y17G9B.4, F25E5.2, nssp-82, C44B12.6, cdkl-1, atgp-2, Y73E7A.1, daf-1, C18D11.1,
vps-24, nkat-3, F29A7.3, F14H3.15, csa-1, F47G6.3, Y54E2A.5, E03H4.3, str-88, C02B8.12, metl-6, srbc-83, pals-30, glb-16, Y19D10A.2, Y105C5A.1, H05C05.4, mps-1, Y43F8C.15, C55A6.4, mtcl-1, F35H10.5, ccep-97, unc-1, F16G10.5,
pals-25, ttr-50, bre-5, cfh-1, ceh-75, C17B7.10, ndub-5, rap-2, his-35, R09E10.10, map-1, rsp-8, nbet-1, ntr-1, C24H12.12, ctl-1, inx-8, pph-4.1, Y53F4B.24, F49H12.2, srsx-16, lin-18, lipt-1, C13F10.7, F17E9.2,
R08F11.4, D1079.1, F36D1.4, F53G12.8, uad-2, abts-3, cyp-13A10, F36F2.8, ZK177.11, mmad-1, F53F1.2, eif-6, pqn-90, T24A6.7, C23G10.2, F22D3.4, W02D9.4, F29A7.6, F58H1.7, C08F8.13, str-145, F13A7.11, bar-1, fbxa-58, B0511.6,
clec-60, sir-2.4, glb-4, fbxb-31, C08F11.13, B0563.18, str-187, cest-13, npp-24, R07C12.2, ugt-47, Y74C10AR.2, W07G4.7, F14E5.2, C09B9.7, nhr-96, cyp-33E1, T20F5.7, C14A4.12, ark-1, dlc-4, K04G2.12, air-1, srj-26, cbpl-1,
ceh-10, T03G6.1, stdh-2, depd-5, col-131, glct-2, sup-10, K07E8.6, timm-17B.1, F44B9.9, pigv-1, srw-39, Y39F10C.2, dhhc-8, F54B3.1, tat-5, pitp-1, ZK1225.4, gld-3, Y119D3B.21, T05E7.1, tbce-1, C34F11.1, F17C8.7, nhr-159,
D1054.19, ttll-5, nhr-212, lgc-35, ints-3, C17H12.2, C32A9.1, nssp-38, D2023.4, T04C9.3, unc-97, dhs-28, Y73F4A.2, F08D12.4, asic-1, C47E12.12, vha-7, emr-1, oac-22, ttbk-4, Y38E10A.8, exc-4, K09A9.8, ZK973.8, F58E6.11,
AH9.3, rrc-1, T23D8.3, elo-1, E03H4.11, K01D12.15, C23H3.9, C38D9.8, T08D2.6, scrm-2, Y50D4A.3, cyd-1, B0432.9, C09H5.7, smc-5, isw-1, osm-11, zif-1, cpna-1, cka-1, pmt-2, T07H3.10, sam-4, sra-27, siah-1,
cid-1, C29F9.9, hpo-33, R74.2, asm-2, rog-1, F56A11.5, abch-1, nssp-14, ZC404.7, T28A11.13, F36H12.15, R08E5.1, dyb-1, C48B4.11, F11A5.15, tag-120, K08H2.5, spr-2, daao-1, T23F4.2, snai-1, EGAP9.4, nuaf-6, K04E7.1,
cal-6, spon-1, oct-1, bath-3, srt-15, bli-3, W06A7.2, Y37E11B.7, anmt-3, fbxa-28, jamp-1, let-2, nhr-275, asm-3, xpo-3, C50E10.1, B0336.13, C53C7.3, nssp-17, elo-8, Y60A3A.8, C17C3.9, mlcd-1, poml-3, lad-2,
Y46H3D.8, grsp-1, tbp-1, exos-4.1, ugt-13, srrt-1, cct-4, K08D8.1, dod-17, pqn-62, ZK1098.2, nspd-3, F32H2.11, C36B7.5, ins-1, F31F4.11, Y106G6G.1, amx-2, F36H1.12, dbn-1, pab-2, F44D12.2, Y66D12A.6, K10C3.4, ent-4,
taf-1, immp-2, cyp-34A10, exc-5, K07A1.6, sri-71, F23A7.1, H04M03.11, gcy-3, W02B12.12, C15C7.6, F48G7.9, T27A1.2, C24H12.7, pgp-13, nhr-184, F28C1.1, pigk-1, asp-14, ufd-3, lgc-32, sdz-13, C30G12.1, K07F5.8, lips-6,
Y51A2D.18, tsp-17, fars-3, sec-3, ttr-31, cgt-3, hrg-3, F32A5.4, sri-43, clec-84, sulp-1, F54C9.3, sars-2, nhr-76, meg-3, eif-3.K, pax-1, trk-1, chil-25, mrps-26, tyr-5, srh-181, C15C7.4, twk-9, R11D1.4,
arc-1, snpc-1.4, alh-4, nhr-211, F53B2.8, ttr-11, ncx-7, K09A9.6, dsh-1, srd-45, Y34D9A.7, nasp-1, ZC21.10, nhr-61, T26C5.4, dhhc-14, F20D6.10, F58E2.3, math-34, ver-3, kpc-1, fbxb-35, irld-12, C02B10.6, math-10,
C06C3.3, plrg-1, srh-185, F11E6.6, K01A2.10, C07A4.2, drsh-1, ocam-1, acc-4, str-162, F54H5.5, gnrr-4, che-14, oef-1, M01E5.2, M01H9.4, F36A2.11, cav-1, str-244, F28F5.6, Y102A11A.9, ltah-1.1, K06A4.7, gldi-4, lst-5,
math-2, K02D10.4, EEED8.3, H38K22.6, Y37D8A.25, C14C11.7, Y65B4BL.4, nhr-17, D2030.8, acs-2, hal-3, fog-1, bath-28, gfl-1, F43E2.1, Y50E8A.10, Y45F10A.7, hsp-12.3, F53E4.2, K09C4.1, sulp-7, hsp-17, nhr-85, Y45F10B.59, xpg-1,
R74.7, pde-12, syp-2, tag-280, nlp-48, C09B8.3, C06E1.9, clec-228, srbc-19, srj-38, srbc-50, tmed-1, cex-2, rad-51, C32D5.4, casc-3, sup-46, arx-6, F38B6.2, pnn-1, R07C12.4, Y75B8A.34, tag-278, C36B7.4, F22B7.3,
Y110A2AR.1, Y23H5B.8, ins-16, Y19D10A.6, T28F12.1, F56H9.2, T09E11.9, sym-3, nep-6, srh-95, nyn-3, T24A6.16, F54A3.2, C48E7.1, str-208, ZK675.4, F21D9.4, B0524.3, lin-61, F49C12.6, sre-35, smgl-1, C25H3.15, F20D6.5, kreg-1,
hyl-1, W08F4.11, Y57G11C.46, tric-1B.2, twk-36, F54C8.1, ZK418.2, M163.10, F53C11.5, C36C9.5, ddn-1, srg-56, Y59E9AR.2, cdc-26, ZK180.6, D2096.13, frpr-7, Y45F10B.12, T01G5.8, F47G3.4, srh-271, C34E10.9, srv-15, C31H5.7, fbxa-83,
nspb-4, ctg-1, srd-10, lec-1, nhr-81, aakb-1, zhit-2, bgnt-1.4, cex-1, rmd-5, F31B9.3, AC8.7, crml-1, K01D12.8, cyp-29A3, Y57A10B.2, F14F9.5, cgt-2, B0272.4, ttr-30, Y57G11C.20, F54D12.1, cdf-2, Y45G5AM.4, gpaa-1,
hil-8, ftn-1, eri-3, F58A3.4, F58H10.1, C17B7.12, str-124, C46G7.5, D2024.5, klp-16, arx-7, C46H11.2, rpa-2, cox-6A, gld-1, bkip-1, K09F6.5, Y39A3A.3, F40G12.10, cfp-1, F46F5.16, F26F12.2, nspd-2, F27B3.8, wdr-5.3,
Y46E12A.2, fbxc-10, C14H10.3, lipl-5, srw-90, rde-4, str-79, D1025.10, amx-3, rpc-1, ptp-5.2, F15B10.3, clec-17, mif-1, pdfr-1, malt-1, rpi-1, R04F11.3, sri-45, sra-31, tsfm-1, T05H10.1, nhr-167, Y42H9AR.2, R11A8.1,
F36D1.5, B0035.3, nlp-79, F26C11.1, F55B12.2, srx-38, Y43F8B.25, srpa-72, C03F11.2, ZK1055.2, ins-8, srb-1, lys-3, pqn-15, nhr-208, K12D12.4, Y50D7A.11, AH6.17, F37B4.10, duo-3, sel-13, F44B9.8, F54E2.5, D1086.11, sre-2,
fbxc-2, K09E3.2, F36A2.12, mpc-2, F58A6.1, gst-17, efl-2, B0334.13, egl-15, fbxa-145, C48B4.13, ncs-7, col-110, fbxb-91, lin-10, bus-1, Y22D7AL.13, cept-1, C07G1.7, oig-4, ptr-21, bbln-1, C37H5.14, aap-1, T24H10.4,
C36B1.14, grd-15, Y75B12B.10, pals-14, R05H10.3, lin-52, sru-20, grd-3, F56D5.3, pqn-88, eef-2, srm-6, fem-2, tag-294, Y62H9A.2, C45B2.3, syf-3, lin-32, fbxa-5, sru-23, clec-224, mag-1, T15B7.10, T06G6.8, igcm-2,
C55C3.3, T08B2.12, Y105C5A.1272, mtl-1, C01B7.7, smf-2, dig-1, Y54F10BM.13, snr-4, F12E12.12, clec-68, nhr-102, W08E12.6, degt-1, nhr-40, Y47H10A.4, cal-8, Y54F10AL.1, W09C2.9, Y77E11A.16, rha-1, R09E10.8, F45E4.18, Y49F6B.13, F54E2.2,
lsy-12, Y45G5AL.1, F23D12.10, srw-68, K10D11.3, R160.5, ngn-1, unc-55, AH6.3, dyf-7, dnc-5, rps-24, Y32F6A.5, nspg-13, duo-1, T04B8.1, T06E4.5, C27B7.2, F13A7.7, H20J04.6, C25F6.6, C06A5.2, jmjd-5, ZC477.3, W01H2.2,
cogc-3, rps-15, hlh-26, app-1, acy-3, Y105C5A.1274, asb-1, slc-30A5, oac-12, srd-30, str-258, srx-76, C05D9.7, ZC317.6, old-2, ech-6, C50E3.13, sdz-37, nhr-233, C18H7.14, dsb-1, Y82E9BR.8, zfp-3, rpn-10, Y44A6B.3,
usp-4, sre-8, F09A5.3, F36H9.4, R02F11.2, F15H10.9, mrpl-47, lsm-5, srz-74, W04B5.5, Y48E1B.3, tag-275, C17E4.11, F16B4.2, bus-8, rps-3, bcmo-1, scl-21, W01B11.1, W04G5.10, mnp-1, srw-62, semo-1, C36B1.11, lam-3,
hsf-2, best-17, W09G3.7, str-84, nlp-6, T06G6.3, copd-1, ttr-10, kcnl-1, R02F2.7, dmsr-7, F20B6.5, Y75D11A.6, jmjc-1, srw-32, Y54G2A.26, Y73F4A.3, phat-6, cng-1, tiam-1, idi-1, pamn-1, srt-72, F21H7.2, nlp-24,
F16H6.7, Y73B6BL.22, hmit-1.3, T15D6.11, B0222.5, W03D2.6, F53G2.8, xbp-1, acr-14, K12B6.4, clec-22, ttbk-3, clec-250, T28B8.1, srw-95, F17C11.4, inx-1, Y38E10A.28, taf-7.2, Y82E9BR.5, dgn-1, ZK1053.3, gcy-1, ifd-2, pals-9

Transcription factor: hmg-12 (High mobility group protein hmg-12)
